Organism: Homo sapiens
Source: ChEA3 tissue library, brain
Content: genes co-expressed with the factor in samples of this tissue

Co-expressed genes (300):
IGF2BP1, YBX1, RPL22, RPL36, RPS17, RPS13, RPL38, RPL13, RPL17-C18orf32, RPL11, RPL28, RPS16, RPS20, RPS21, CTB-63M22.1, RPL12, SNRPF, RPL17, FAM110A, RPL10A, ZNF90, RPL35, RPS23, H3-3A, ANP32B,
NACA, RPL32, BTF3, RP11-621K7.1, RPL27, RPL14, RPL37A, RPS26, TMA7, RPS12, HNRNPAB, AC006386.1, AC012005.1, RPL23, NME2, RPL6, RPL35A, RPS7, RPL24, AC010970.2, RPS28, RPL18, RPLP0P2, RANBP1, HNRNPM,
DEK, AC016739.2, PTMA, SNRPD1, RPLP2, HMGN1, PABPC1, RPL7A, NACA4P, AC018738.2, RP11-36C20.1, RPL23A, RP11-691N7.6, RPL13A, RPS25, RP11-314A20.1, FAU, HINT1, NAP1L1, CENPV, RPS10, RPSA, RP11-452G18.2, HNRNPD, TYMS,
NUCLEOLIN, LSM4, RPL30, RPS12P5, RPL36AL, RPS19, RPL26, RP11-254G11.1, RPS8, RP11-397K18.1, IGDCC3, RPS2, TRBV23OR9-2, RP11-554D15.2, RP11-11A9.1, RP11-290O12.1, CSF2RBP1, NUP210P2, AC009237.6, AC053503.2, CTD-2206N4.1, OR5H5P, RP11-864G5.7, MRPS36P2, RP11-326A19.2,
RP11-338I24.1, MTCO3P46, LCN1P2, RP11-575M4.1, IGLC4, CTD-3051L14.14, SNRPGP16, RP11-20E23.1, MTND4LP21, RP11-160C18.4, FTH1P9, RP13-34L8.8, LL22NC03-84E4.13, RP11-265D20.1, RPL23AP54, TRBV22OR9-2, SSX14P, AC114755.2, RP11-507A3.1, RP1-197O17.3, RP11-557C9.3, USP9YP22, RP11-111E14.2, LL0XNC01-177E8.2, SMCO4P1,
RP11-196I18.2, RP11-313I2.6, RP11-568A7.1, LCE3E, KRTAP12-4, DEFB128, SLC25A47P1, CHEK2P5, TAAR7P, AB019438.66, KRTAP10-13P, USP9YP15, AC009237.13, DUSP21, RBMY2UP, CTD-3073N11.7, CH17-60O17.1, RARRES2P8, CT47A10, CT47A2, CT47A3, CT47A4, CT47A5, CT47A8, CT47A9,
AC127391.3, TRAJ45, TRIM60P3Y, RP11-1113L8.7, RP11-138A23.1, RP11-42I10.3, TRAJ50, KRTAP4-2, RP11-541G7.4, POLR2LP1, AC006445.1, CYCSP30, RAB9AP5, ELOCP15, ELOCP8, IGHVII-43-1D, IGLVVI-22-1, RP11-344G13.2, AC007967.4, RPL37P21, IGKV2D-19, AC006070.12, RP11-38O23.7, USP9YP17, AP1S2P1,
AC017019.1, KRTAP9-11P, IGKV1OR2-3, IGLVVI-25-1, DEFB110, RP11-510N19.3, DNAJC19P3, IGKV2D-36, RP11-427G18.1, GU182352.4, AL591704.9, MTND5P34, RP11-429G17.2, RP11-373F14.1, IGLJ5, IGLJ4, RP11-118E9.1, RP5-901A4.5, RP11-677O4.5, GU182357.6, RP11-529A4.10, RP11-539E17.3, IGKV1OR2-11, IGKV1OR2-9, MTND6P1,
AC015818.6, TSPY18P, TSPY19P, UBE2V1P4, RPL35AP12, RP11-147B8.3, RP11-421N10.1, RP11-552J9.14, CTD-2526L21.2, RP11-413N13.1, MTND2P25, RP11-163I18.2, AC009237.4, RP11-109F19.1, RP11-317O24.3, RP5-1021I20.7, RFPL4AP5, ELOCP35, CTD-3216D2.4, CH17-184J24.3, CH17-184J24.4, CH17-220P3.1, CH17-220P3.2, CH17-220P3.3, AC006366.3,
LL22NC03-48A11.14, RP11-1437A8.2, RP5-1004I9.2, ELOCP12, ELOCP6, AC005042.1, AC006499.9, AC008622.1, AC010518.2, AC011380.1, AC012363.1, AC016734.1, AC022210.1, AC026449.1, AC055866.1, AC063956.1, AC063956.2, AC069499.1, AC073130.2, AC098784.1, AC104581.1, AC105009.1, AL135842.1, AL138751.1, AL158839.1,
AL162426.1, AL356135.1, AP001888.1, CH17-184J24.5, CR759815.1, CR847794.1, CT476828.15, CT476828.7, CT476828.8, GU182339.12, GU182339.6, GU182343.5, GU182347.12, GU182352.6, GU182354.3, GU182354.5, GU182358.3, IGHD1-1, IGHD1-14, IGHD1-20, IGHD1-26, IGHD1-7, IGHD1OR15-1A, IGHD1OR15-1B, IGHD2-15,
IGHD2-2, IGHD2-21, IGHD2-8, IGHD3-16, IGHD3-22, IGHD3-3, IGHD3-9, IGHD4-11, IGHD4-17, IGHD4-23, IGHD4-4, IGHD4OR15-4A, IGHD4OR15-4B, IGHD5-12, IGHD5-18, IGHD5-24, IGHD5-5, IGHD5OR15-5A, IGHD5OR15-5B, IGHD6-13, IGHD6-19, IGHD6-25, IGHD6-6, IGHD7-27, IGHVIII-22-2

Transcription factor: CHAMP1 (chromosome alignment maintaining phosphoprotein 1)
